# YBX3

Organism: Homo sapiens
Source: miEAA, miRTarBase mature

microRNAs (10):
- hsa-miR-124-3p
- hsa-miR-193b-3p
- hsa-miR-30a-5p
- hsa-miR-652-3p
- hsa-miR-92a-3p
- hsa-miR-155-5p
- hsa-miR-18a-5p
- hsa-miR-100-5p
- hsa-miR-16-5p
- hsa-miR-191-5p
